microRNA set: CES1
Species: Homo sapiens
Database: miEAA, miRTarBase mature

microRNAs (1):
- hsa-miR-197-3p
